ZNF701 (Homo sapiens): relations recorded in curated interaction databases

ZNF701 interacts with ARHGAP24 (BioGRID) [PMID 36168627]; GPATCH4 (IntAct/BioGRID) [PMID 28514442, 33961781]; HNF4A (BIND) [PMID 14988562]; KDF1 (BioGRID) [PMID 32239614]; RBM4B (BioGRID) [PMID 33961781]; TRIM28 (IntAct/BioGRID) [PMID 28514442, 33961781]; ZER1 (BioGRID) [PMID 34214466, 36496439]; ZYG11B (BioGRID) [PMID 34214466, 36496439].